# positive regulation of kidney development

Organism: Sus scrofa
Source: Gene Ontology annotations
Aspect: biological process
Evidence codes: IEA electronic annotation; ISS sequence or structural similarity

Any process that increases the rate, frequency or extent of kidney development. Kidney development is the process whose specific outcome is the progression of the kidney over time, from its formation to the mature structure. The kidney is an organ that filters the blood and excretes the end products of body metabolism in the form of urine.

Genes annotated directly (3):
- FOXD1 (forkhead box D1): involved in, IEA
- SOX8 (SRY-box transcription factor 8): involved in, IEA
- SOX9 (SRY-box transcription factor 9): involved in, IEA; ISS

Further genes annotated to more specific terms (1):
RET

Identifier: GO:0090184
Parent terms: is a positive regulation of developmental process; is a positive regulation of multicellular organismal process; is a regulation of kidney development
Regulates: positively regulates kidney development
Child terms with annotated genes: renal vesicle induction (2); positive regulation of metanephros development (1); positive regulation of glomerulus development (1)
